Organism: Homo sapiens
Source: Orphanet rare diseases and associated genes

Associated genes (1):
- INPP5K (inositol polyphosphate-5-phosphatase K): disease-causing germline mutation(s), PMID:28190459 PMID:28190456 PMID:33792664

Disease: Congenital muscular dystrophy-cataract-intellectual disability syndrome
Identifier: ORPHA:662184
Parent terms: is a Congenital muscular dystrophy; is a Rare syndromic intellectual disability without multiple congenital anomalies/dysmorphic syndrome; is a Syndromic genetic cataract; is a Syndromic cataract
